Organism: Mus musculus
Source: miEAA, miRWalk GO mature

microRNAs (11):
- mmu-let-7b-5p
- mmu-miR-106a-5p
- mmu-miR-106b-5p
- mmu-miR-17-5p
- mmu-miR-19b-3p
- mmu-miR-20a-5p
- mmu-miR-24-3p
- mmu-miR-297a-5p
- mmu-miR-301b-3p
- mmu-miR-340-5p
- mmu-miR-93-5p

microRNA set: GO0042755 eating behavior
